Organism: Rattus norvegicus
Source: miEAA, GO Annotations indirect mature

microRNAs (1):
- rno-miR-181a-5p

microRNA set: endothelial cell development (GO:0001885)
